GO term: L-aspartate import across plasma membrane
Species: Xenopus tropicalis
Database: Gene Ontology annotations
Description: The directed movement of L-aspartate from outside of a cell, across the plasma membrane and into the cytosol.
Identifier: GO:0140009
Parent terms: is a L-aspartate transmembrane transport; is a amino acid import across plasma membrane
Aspect: biological process
Evidence codes: IBA biological aspect of ancestor

Genes annotated directly (2):
- slc1a5 (solute carrier family 1 member 5): involved in, IBA
- slc1a3 (solute carrier family 1 member 3): involved in, IBA
